Disease: asphyxiating thoracic dystrophy 3
Species: Mus musculus
Database: Alliance of Genome Resources disease annotations
Description: An asphyxiating thoracic dystrophy that has material basis in homozygous or compound heterozygous mutation in the DYNC2H1 gene on chromosome 11q22.
Identifier: DOID:0110087
Synonyms: ATD3; polydactyly with neonatal chondrodystrophy, type 1; polydactyly with neonatal chondrodystrophy, type 3; polydactyly with neonatal chondrodystrophy, type I; polydactyly with neonatal chondrodystrophy, type III; Saldino-Noonan syndrome
Parent terms: is a asphyxiating thoracic dystrophy; is a autosomal recessive disease
Evidence codes: IEA electronic annotation; TAS traceable author statement

Associated genes (2):
- Dync2h1 (dynein cytoplasmic 2 heavy chain 1): implicated via orthology, IEA based on DYNC2H1 (Hsa) | implicated, TAS (Dync2h1<b2b414Clo>)
- Ift80 (intraflagellar transport 80): implicated, TAS (Ift80<Gt(AN0245)Wtsi>) PMID:21227999
